Organism: Homo sapiens
Source: Harmonizome dataset DisGeNET Gene-Phenotype Associations
Set type: phenotype
Association: gene-phenotype associations curated from genetic association studies
Measurement: genetic association by data aggregation from genome-wide association and other genetic association studies

Genes (25):
PHEX POTEF ACTB DMP1 FGF1 PER2 HNF4A FGFR4 SFRP4 GH1 CORO7 TRPM6 MAPK3 FGF23 FGFR1 KL SLC34A3 PTH UCHL1 TCF21 ANKH ENPP1 B2M BGLAP ACTG1

Set: Hyperphosphaturia
An increased excretion of phosphates in the urine. (Human Phenotype Ontology, HP_0003109)
Link: https://www.disgenet.org/browser/0/1/0/C0268079
